microRNA set: GGACCAU
Species: Homo sapiens
Database: miEAA, miRBase Seed family mature

microRNAs (1):
- hsa-miR-3619-3p
